Relations of Homo sapiens CTNNBIP1 in MSigDB transcription factor motif sets, through Pathway Commons

CTNNBIP1 has its expression controlled by CEBPA; GTF2A1; GTF2A2; LEF1; MAZ; MEIS1; PAX5; POU3F2; TCF3; TFDP1; VDR; ZEB1; ZIC2.